# abnormal aortic valve annulus morphology

Organism: Mus musculus
Source: Mouse Genome Informatics, Mammalian Phenotype annotations of single-gene genotypes

any structural anomaly of the fibrous ring of the aortic valve that attaches the cusps of aortic valve to the wall of left ventricle, and which consists of portions of the fibrous scallops of the posterior, right anterior and left anterior cusps

Genes whose perturbation gives this phenotype (2):
- Eln (elastin): Eln<tm1Dyl>/Eln<+> PMID:22265892
- Adamts19 (ADAM metallopeptidase with thrombospondin type 1 motif 19): Adamts19<tm4b(EUCOMM)Wtsi>/Adamts19<tm4b(EUCOMM)Wtsi> PMID:31844321; Adamts19<tm4a(EUCOMM)Wtsi>/Adamts19<tm4a(EUCOMM)Wtsi> PMID:31844321

Further genes annotated to more specific terms (1):
- Kl (klotho)

Identifier: MP:0010598
Synonyms: abnormal aortic annulus morphology; abnormal aortic anulus morphology; abnormal aortic valvar annulus morphology; abnormal aortic valvar anulus morphology; abnormal aortic valve anulus morphology; abnormal fibrous ring of aortic valve
Parent terms: is a abnormal aortic valve morphology
Child terms with annotated genes: calcified aortic valve annulus (1)
